thymidine kinase activity
Gallus gallus, Gene Ontology annotations

Catalysis of the reaction: ATP + thymidine = ADP + thymidine 5'-phosphate.

Identifier: GO:0004797
Parent terms: is a deoxynucleoside kinase activity
Aspect: molecular function
Evidence codes: IBA biological aspect of ancestor; IEA electronic annotation; ISS sequence or structural similarity

Genes annotated directly (2):
- TK1 (thymidine kinase 1): enables, IEA; IBA; ISS
- TK2 (thymidine kinase 2): enables, IEA; IBA
